Therapeutic Target Database, literature-reported target

Drugs by highest clinical status
Investigative: NI-57 (inhibitor)

Function: Component of the MOZ/MORF complex which has a histone H3 acetyltransferase activity.
Synonyms: KIAA1286; Bromodomain and PHD finger-containing protein 3
Gene: BRPF3
Target: Bromodomain and PHD finger containing 3 (BRPF3)
